Organism: Homo sapiens
Source: miEAA, NPInter mature

microRNAs (31):
hsa-miR-361-3p hsa-miR-34a-3p hsa-miR-182-3p hsa-miR-370-3p hsa-miR-494-3p hsa-miR-211-3p hsa-miR-449a hsa-miR-491-3p hsa-miR-216a-3p hsa-miR-3681-3p hsa-miR-1224-3p hsa-miR-320d hsa-miR-223-3p hsa-miR-744-3p hsa-miR-215-5p hsa-miR-1271-3p hsa-miR-1249-3p hsa-miR-4429 hsa-miR-34c-5p hsa-miR-204-3p hsa-miR-449b-3p hsa-miR-320b hsa-miR-326 hsa-miR-138-2-3p hsa-miR-96-5p
hsa-miR-127-5p hsa-miR-9-5p hsa-miR-6893-3p hsa-miR-330-3p hsa-miR-320c hsa-miR-192-3p

microRNA set: ATP6V0E2-AS1
